# TG(14:0/20:4(8Z,11Z,14Z,17Z)/20:4(8Z,11Z,14Z,17Z))

Organism: Homo sapiens
Source: Harmonizome dataset HMDB Metabolites of Enzymes
Set type: metabolite
Association: protein-metabolite associations by manual literature curation
Measurement: association by literature curation

Genes (34):
- MOGAT2 (monoacylglycerol O-acyltransferase 2)
- MOGAT3 (monoacylglycerol O-acyltransferase 3)
- CEL (carboxyl ester lipase)
- CPT1A (carnitine palmitoyltransferase 1A)
- PLB1 (phospholipase B1)
- DGAT2 (diacylglycerol O-acyltransferase 2)
- DGAT1 (diacylglycerol O-acyltransferase 1)
- P4HB (prolyl 4-hydroxylase subunit beta)
- LPL (lipoprotein lipase)
- LIPC (lipase C, hepatic type)
- CPT1B (carnitine palmitoyltransferase 1B)
- APOA4 (apolipoprotein A4)
- MTTP (microsomal triglyceride transfer protein)
- APOB (apolipoprotein B)
- MGLL (monoglyceride lipase)
- CES1 (carboxylesterase 1)
- LIPG (lipase G, endothelial type)
- PNLIP (pancreatic lipase)
- CD36 (CD36 molecule (CD36 blood group))
- LIPE (lipase E, hormone sensitive type)
- SLC27A1 (solute carrier family 27 member 1)
- CPT2 (carnitine palmitoyltransferase 2)
- CETP (cholesteryl ester transfer protein)
- APOA5 (apolipoprotein A5)
- PNPLA3 (patatin like domain 3, 1-acylglycerol-3-phosphate O-acyltransferase)
- PNPLA4 (patatin like domain 4, phospholipase and triacylglycerol lipase)
- PNLIPRP1 (pancreatic lipase related protein 1)
- PNLIPRP2 (pancreatic lipase related protein 2 (gene/pseudogene))
- MOGAT1 (monoacylglycerol O-acyltransferase 1)
- APOC3 (apolipoprotein C3)
- APOE (apolipoprotein E)
- APOA1 (apolipoprotein A1)
- LIPA (lipase A, lysosomal acid type)
- LIPF (lipase F, gastric type)

Link: http://www.hmdb.ca/metabolites/HMDB42836
